respiratory chain complex III
Sus scrofa, Gene Ontology annotations

A protein complex that transfers electrons from ubiquinol to cytochrome c and translocates two protons across a membrane. The complex contains a core structure of three catalytic subunits: cytochrome b, the Rieske iron sulfur protein (ISP), and cytochrome c1, which are arranged in an integral membrane-bound dimeric complex; additional subunits are present, and vary among different species.

Identifier: GO:0045275
Synonyms: complex III; cytochrome bc(1) complex; cytochrome bc1 complex; ubiquinol-cytochrome c oxidoreductase complex; ubiquinol-cytochrome-c reductase complex
Parent terms: is a cytochrome complex; is a respiratory chain complex; is a transmembrane transporter complex; is a oxidoreductase complex
Aspect: cellular component
Evidence codes: IBA biological aspect of ancestor; IEA electronic annotation

Genes annotated directly (3):
- UQCRFS1 (ubiquinol-cytochrome c reductase, Rieske iron-sulfur polypeptide 1): part of, IBA; IEA
- UQCRC2 (ubiquinol-cytochrome c reductase core protein 2): part of, IBA; IEA
- UQCRH (ubiquinol-cytochrome c reductase hinge protein): part of, IBA

Genes annotated directly: part of, IEA; IBA (4):
- UQCRQ (ubiquinol-cytochrome c reductase complex III subunit VII)
- UQCRB (ubiquinol-cytochrome c reductase binding protein)
- A0A287BND8
- CYTB (cytochrome b)

Genes annotated directly: part of, IEA (4):
UQCR10, CYC1, A0A8W4FKW4, UQCR11
